# mitophagy by induced vacuole formation (GO:0035695)

Organism: Homo sapiens
Source: miEAA, GO Annotations indirect mature

microRNAs (12):
- hsa-miR-1915-3p
- hsa-miR-203a-3p
- hsa-miR-335-5p
- hsa-miR-3938
- hsa-miR-4726-3p
- hsa-miR-4768-3p
- hsa-miR-510-3p
- hsa-miR-665
- hsa-miR-6764-5p
- hsa-miR-6840-3p
- hsa-miR-6888-5p
- hsa-miR-7977
